Organism: Homo sapiens
Source: Harmonizome dataset NURSA Protein-Protein Interactions
Set type: interacting protein
Association: protein-protein associations by co-occurrence of proteins in complexes recovered using IP-MS
Measurement: protein complex by immuno-precipitation followed by mass spectrometry

Genes (2):
ELMO2, CEP85

Gene list: DOCK4
dedicator of cytokinesis 4. This gene is a member of the dedicator of cytokinesis (DOCK) family and encodes a protein with a DHR-1 (CZH-1) domain, a DHR-2 (CZH-2) domain and an SH3 domain. This membrane-associated, cytoplasmic protein functions as a guanine nucleotide exchange factor and is involved in regulation of adherens junctions between cells. Mutations in this gene have been associated with ovarian, prostate, glioma, and colorectal cancers. Alternatively spliced variants which encode different protein isoforms have been described, but only one has been fully characterized. [provided by RefSeq, Jul 2008] (NCBI Entrez Gene Database, 9732)
Link: http://www.ncbi.nlm.nih.gov/gene/9732
